phosphatidylinositol-3,5-bisphosphate 3-phosphatase activity
Xenopus tropicalis, Gene Ontology annotations

Catalysis of the reaction: 1-phosphatidyl-1D-myo-inositol 3,5-bisphosphate + H2O = 1-phosphatidyl-1D-myo-inositol 5-phosphate + phosphate + 2 H+.

Identifier: GO:0052629
Parent terms: is a phosphatidylinositol-3,5-bisphosphate phosphatase activity
Aspect: molecular function
Evidence codes: IBA biological aspect of ancestor; IEA electronic annotation

Genes annotated directly: enables, IEA; IBA (5):
mtm1, mtmr1, mtmr2, mtmr3, mtmr4
